negative regulation of Kit signaling pathway
Sus scrofa, Gene Ontology annotations

Any process that stops, prevents or reduces the frequency, rate or extent of Kit signaling pathway.

Identifier: GO:1900235
Synonyms: down regulation of Kit signaling pathway; down regulation of stem cell factor receptor signaling pathway; down regulation of stem cell factor signaling pathway; down-regulation of Kit signaling pathway; down-regulation of stem cell factor receptor signaling pathway; down-regulation of stem cell factor signaling pathway
Parent terms: is a negative regulation of cytokine-mediated signaling pathway; is a regulation of Kit signaling pathway
Regulates: negatively regulates Kit signaling pathway
Aspect: biological process
Evidence codes: IEA electronic annotation

Genes annotated directly (1):
- SH2B3 (SH2B adaptor protein 3): involved in, IEA
